GABA shunt
Homo sapiens, HumanCyc, ConsensusPathDB

Genes (8):
GAD2, ALDH5A1, GAD1, GLUD2, GLUD1, GLUL, ABAT, GLUD1P5
